# negative regulation of mitotic DNA replication initiation

Organism: Nakaseomyces glabratus CBS 138
Source: Gene Ontology annotations
Aspect: biological process
Evidence codes: IEA electronic annotation

Any process that stops, prevents or reduces the frequency, rate or extent of DNA replication initiation involved in mitotic DNA replication.

Genes annotated directly (2):
- CAGL0H07535g: acts upstream of or within, IEA
- CAGL0L02629g: acts upstream of or within, IEA

Identifier: GO:1903467
Synonyms: down regulation of DNA replication initiation involved in mitotic cell cycle DNA replication; down regulation of DNA replication initiation involved in mitotic DNA replication; down-regulation of DNA replication initiation involved in mitotic cell cycle DNA replication; down-regulation of DNA replication initiation involved in mitotic DNA replication; downregulation of DNA replication initiation involved in mitotic cell cycle DNA replication; downregulation of DNA replication initiation involved in mitotic DNA replication
Parent terms: is a negative regulation of DNA-templated DNA replication initiation; is a negative regulation of mitotic cell cycle DNA replication; is a regulation of mitotic DNA replication initiation
Regulates: negatively regulates mitotic DNA replication initiation
